Factor: pat-9 (C2H2-type domain-containing protein;Zinc finger protein pat-9)
Species: Caenorhabditis elegans
Database: GTRD 18.06
Method: at least one ChIP-seq meta-cluster of the factor in the promoter, -1000 to +100 bp from the transcription start site

Bound genes (50):
21ur-13979, atx-2, B0523.6, C27H6.5, C33G3.12, C33G3.t2, C37A2.t1, C42D8.14, C42D8.t1, C46C2.8, C51F7.3, C51F7.4, D1046.11, D1046.6, D1046.t1, ears-2, ecps-1, F15G9.8, F15G9.t1, F15G9.t2, F32E10.10, F36H1.17, F38E11.14, H09I01.2, H09I01.4,
idhg-1, K06A4.13, K06A4.t1, mir-51, mlcd-1, mrps-28, rpl-3, rpr-1, sre-23, sup-5, T03F7.14, T03F7.8, T06C12.16, T19B4.8, T19B4.9, uncp-18, W03C9.9, wrt-3, Y43F8C.22, ZK265.10, ZK484.10, ZK484.9, ZK643.9, ZK994.7, ZK994.t2
